Organism: Arabidopsis thaliana
Source: Gene Ontology annotations
Aspect: biological process
Further genes annotated only to more specific terms: 399
Evidence codes: IEA electronic annotation

Genes annotated directly (2):
- PYL4 (PYR1-like 4): involved in, IEA
- PYL6 (PYR1-like 6): involved in, IEA

GO term: cellular response to lipid
Any process that results in a change in state or activity of a cell (in terms of movement, secretion, enzyme production, gene expression, etc.) as a result of a lipid stimulus.
Identifier: GO:0071396
Parent terms: is a response to lipid; is a cellular response to chemical stimulus
Child terms with annotated genes: cellular response to abscisic acid stimulus (162); cellular response to lipopolysaccharide (4); cellular response to brassinosteroid stimulus (86); cellular response to gibberellin stimulus (62); cellular response to steroid hormone stimulus (82); cellular response to fatty acid (101); cellular response to strigolactone (1)
